Organism: Homo sapiens
Source: Harmonizome dataset GAD Gene-Disease Associations
Set type: disease
Association: gene-disease associations curated from genetic association studies
Measurement: genetic association by data aggregation from genome-wide association and other genetic association studies

Genes (7):
ERICH5 DSG1 TSLP SHROOM3 STAT6 SNTB1 CYP2C19

Gene set: esophagitis
